# Trl (Trithorax-like) (part 2 of 3)

Organism: Drosophila melanogaster
Source: GTRD 18.06
Method: at least one ChIP-seq meta-cluster of the factor in the promoter, -1000 to +100 bp from the transcription start site

Bound genes, continued:
CG3704, Dhc16F, Gnf1, Idgf6, CG43737, SecCl, GrlHz, CG9577, ttk, Fmr1, CG14277, CG18507, lncRNA:CR45196, Dg, CG7896, rst, CG1806, CG42331, swi2, CG13300, Klp98A, Src42A, PlexB, asRNA:CR44019, CG11414,
eag, mh, r, CG13339, Dpp10, GluRIIB, bap, betaCOP, mthl14, CG8569, CG11085, CG13895, O-fut2, CG10657, wcy, CG15279, CG44666, FBgn0050497, CG10365, lncRNA:CR46204, CG31381, bin3, CG11317, Zip89B, imd,
CG10479, dhd, Ptp52F, lncRNA:CR44048, CG7675, CG11700, Cp110, CG3625, Syn, CG7149, Spn42Dc, ssp2, dre4, S6KL, CG16978, Swt1, CG8562, Gk1, snoRNA:Or-aca2, CG42680, spict, CG12643, CG14642, CG5946, FBgn0036660,
CG12362, dpr5, mir-4977, CG12121, Irc, CG42450, CG33155, lncRNA:CR44459, FBgn0038052, CG46312, bowl, CG3635, kon, ave, lncRNA:CR46085, lncRNA:CR44732, dnc, Reck, GstE1, norpA, ND-PDSW, ewg, mld, lncRNA:CR42719, CG15706,
l(1)G0004, RpL34b, Cyp12a4, SF2, Ncc69, CG1764, mir-3645, lncRNA:CR44499, Rsod, Ptp36E, asRNA:CR44114, kis, CG11456, Rift, asRNA:bsAS, Tbc1d15-17, CG1951, vap, CG4686, CG13506, PyK, RpL37A, Gycbeta100B, Edem1, wrm2,
dwg, lncRNA:CR43493, His-Psi:CR33867, asRNA:CR44169, lncRNA:CR43855, CG17841, Irk1, CG1737, Naa20A, c11.1, CG4293, CG9992, CG15930, ND-18, shg, LeuRS-m, Syt7, lncRNA:CR44212, CG12219, wap, CG31125, phu, FoxK, clumsy, IP3K1,
tim, CG14763, CG30053, CG9147, Rpp25, lncRNA:CR44489, Tab2, Act5C, nuf, cato, lncRNA:CR43785, a6, tay, asRNA:CR43469, fd102C, alpha-Est10, foi, lncRNA:CR43940, CG4914, Ctr9, Cerk, CG13454, dsf, scrib, CG4267,
GstD2, Cnb, Sec15, lncRNA:Irar, Cyfip, Iswi, lncRNA:CR44060, CG15594, RfC38, mthl2, SoxN, lncRNA:CR44780, Tmtc1, htk, CG14696, FBgn0038341, Hat1, tRNA:Thr-CGT-1-2, lncRNA:CR43650, CG9263, CG2938, Sik3, Uch, CG30344, Gdap2,
Nurf-38, mrt, MRP, slbo, vri, lncRNA:CR44415, KrT95D, CG14451, rump, FBgn0051713, fipi, CG7271, snoRNA:Me28S-U1848, lncRNA:CR45332, snoRNA:Psi18S-996, Mat89Ba, CG8613, CG4360, lncRNA:CR45669, CG10283, IPIP, CG9393, Cow, lncRNA:CR43988, cysu,
CG2082, Cad74A, Spp, lncRNA:CR45642, sim, ebd1, Tep4, Hexo2, CG15160, CG43326, CARPA, fand, CG17928, CG33284, lncRNA:CR46499, pre-lola-G, tei, Hacd2, yellow-e3, sli, sals, sls, tRNA:Pro-TGG-1-5, Prosbeta1, Rpn6,
CG30269, CG13043, Spn28Db, tRNA:Arg-ACG-1-1, ec, CG5500, N, CG4629, lncRNA:CR43627, CG42496, RpS17, Zwilch, wus, CG10132, en, CG12929, Drgx, CG13192, CG5348, dally, casp, heca, CG7215, v, lncRNA:CR45939,
Rbbp5, Tie, CG4021, Asciz, CG8399, Smyd4-3, lncRNA:CR45284, ERR, lncRNA:CR43985, CG6650, flap, lncRNA:CR46075, Vps35, FBgn0260388, RpS7, Ltn1, GluRIIA, CG4577, CG7006, CG4393, Dgk, mt:tRNA:His-GTG, Ir75a, Agps, CG9902,
solo, mRpL17, mir-314, CG7692, srp, Adk3, CG3294, CG32573, s-cup, Clc, CG14915, CG13912, lncRNA:CR44209, spz3, CG31676, SK, CG1542, ND-ASHI, Rtf1, mir-iab-4, Su(Tpl), halo, foxo, CG31221, Rx,
CG18493, Samuel, Ir48c, RpL41, ex, mir-315, Ptp4E, Ndf, Pp1alpha-96A, lncRNA:CR44868, CG40006, Cyp4p1, GstS1, CG10366, CSN8, Pepck1, lncRNA:CR46322, AGBE, lncRNA:CR46336, Nek2, cv-2, CG2065, Csp, Rpt1, lncRNA:CR44221,
CG6066, kar, fd96Ca, Pop1, dbr, CenB1A, lncRNA:CR43648, CG15711, Inx2, CG31436, Afg3l2, Nepl17, Ugt35C1, CG4306, lncRNA:CR44400, CG10164, mir-275, CG16903, lncRNA:CR45962, wb, ksr, CG34310, Zip99C, Pka-R2, FBgn0263740,
Cox17, Sb, CG1317, snoRNA:Or-CD11c, Gbs-76A, CG9133, jb, TAF1C-like, sei, CG31689, Scsalpha1, Calr, Cdc50, CCT8, Elk, mir-4968, scf, CG31759, asRNA:CR45384, dpr12, Cda5, CG8249, CG7992, CG15211, CG32645,
ppk29, St3, Top3beta, CG1965, FBgn0267912, Ypel, ebo, CG9631, bol, lncRNA:CR45251, Tsp42Ee, Slu7, CG10359, Tsp42Ed, CG4069, Chsy, CG43845, CG6749, Hsepi, Sec61beta, Idh3a, fsd, CG33110, pzg, CAH1,
jdp, lncRNA:CR44213, Nlg4, Antp, mura, CG34283, Oda, Bap170, lncRNA:CR45695, jigr1, CG5986, bab2, scyl, fs(1)N, jing, Usp8, Acbp1, Cap-H2, CG14891, asRNA:CR44990, Vha55, CG31038, Tbcc, Proc-R, CG6163,
Sgt, GV1, qkr58E-1, boi, vimar, dpr9, pio, lncRNA:CR46003, CG32425, Ubi-p5E, Cyt-b5, Nmdar1, CG46315, snoRNA:Me18S-A469, Vps8, CG4074, CG10663, asRNA:CR44512, slp2, CG3434, t, Nup98-96, ckn, alpha-Man-Ia, FBgn0035987,
Calx, lncRNA:CR46120, Abd-B, lncRNA:CR43907, CG32333, mdy, lncRNA:CR43242, CR45716, Arl4, Hk, lncRNA:CR45569, Dh44-R2, SmydA-3, trh, mago, WASp, GstE6, Egfrap, CG31121, CG13531, lncRNA:CR44234, Herp, Phm, ro, lncRNA:CR43962,
tRNA:Gln-CTG-1-1, CG10431, dmt, lncRNA:CR43144, CG6621, lncRNA:CR44670, Nxf3, Mst85C, Gr94a, RpL28, ssp3, drn, lncRNA:CR43912, CG13551, shep, MYPT-75D, CG7744, Obp56f, CG7907, CG12268, Vm34Ca, Trissin, lncRNA:CR44283, phtf, Fkbp59,
CG1662, snoRNA:gcl-a, CG13252, B-H2, Hr3, CG12917, Trpm, mRpS23, GstD9, IntS6, SelR, wun2, Bx42, Uhg1, nemy, Nup205, Hs3st-A, robl62A, LanA, peng, CG43121, Dredd, Mur89F, tRNA:Thr-TGT-2-3, tyn,
CG34431, Fsn, Fas3, Zasp52, CG13101, lncRNA:CR43911, Ero1L, lncRNA:CR44763, Mau2, cold, Ance-5, ebi, otk2, CG14024, Corp, lncRNA:CR44655, hbt, CG42663, CG42486, Mrtf, ths, unc80, FBgn0086047, Sh3beta, GLS,
CG2961, CG2614, Nep2, Hacl, CG14253, Cdk2, CG14069, CG14965, Uhg2, CG43338, CG43255, Pi3K92E, BomS3, CG6287, CG43922, Acp63F, Rga, CG17778, eater, CG7484, GstE3, MED19, Tsp5D, Gp93, flr,
Gnpnat, CG9411, CG17597, CG34238, Ipk2, Cpr65Ax2, alpha-Est7, CG13954, Spf45, Ntf-2, CG4806, Srp14, CG15760, Ilk, SkpA, Coop, lncRNA:CR43724, elfless, asRNA:CR44429, CG1092, CG33281, jagn, aru, CG30403, CG3505,
asRNA:CR45121, lncRNA:CR43929, Lk6, Msp300, MED27, lncRNA:CR45474, Hex-t1, lncRNA:CR44392, ine, Npc1a, CG10919, CG8745, lncRNA:CR46009, lolal, east, Cph, CG45085, CG5880, CG2247, Blimp-1, CG34056, CG13887, unc-104, lncRNA:CR45914, CG33543,
lncRNA:CR44931, unc-13, lncRNA:CR44096, CG42795, eIF4EHP, CG4619, CG43078, CG17816, lncRNA:CR45811, lncRNA:CR45293, lncRNA:CR43719, lncRNA:bxd, CG32115, lncRNA:marge, CG14439, mir-34, kra, asRNA:CR44431, hppy, lncRNA:CR45805, tinc, apt, tsu, CG33695, CG43759,
Sbds, disco, alpha-Est3, RNASEK, ph-p, CG12123, jvl, zpg, Cbp53E, Mpcp2, CAHbeta, CR43687, beat-Va, lncRNA:CR45359, blow, lncRNA:CR34335, asRNA:CR44989, CG14933, Ugt302C1, CycE, lbe, exd, Fitm, CG13685, Ibf1,
lncRNA:CR44766, lncRNA:CR45824, CBP, snoRNA:Me18S-C1096, kek3, CG8420, Dscam4, Mdr49, CG15322, PEK, CG11357, Gnpat, CG9372, lncRNA:CR44898, CG31454, CG11367, lncRNA:CR43258, Glut1, Cpr23B, Coq4, Ilp4, ecd, sug, CG30345, nolo,
Fem-1, gsb, fl(2)d, CG46301, tRNA:Arg-TCG-2-2, Syt12, milt, CG10804, croc, Lnk, asRNA:CR45868, Vps52, CG10286, jumu, ac, lncRNA:CR32027, Hsp27, DAAM, CG15236, CG16711, csw, La, TM9SF2, mir-308, Nt5b,
E(spl)mbeta-HLH, sdk, Tim17b, Pms2, otp, lncRNA:CR45920, vls, CG7991, CG30156, CG42502, CG17002, CG8617, CG4598, CG44004, asRNA:CR43683, CG43347, CLIP-190, CG32107, Xxylt, CG15446, CG8192, lncRNA:CR44127, dgt3, crol, Cdc14,
CG3085, NimC1, side-VII, CG5065, CG8568, CG13868, Ugt316A1, sut4, GstT3, eIF4G2, fab1, CtsK1, EloB, Cpr92F, lncRNA:CR45176, Gadd45, aop, mam, dup, Tep3, Rrp40, Su(P), lncRNA:CR45820, CG13896, PPP4R2r,
Kpc1, Fer3, Karl, lncRNA:CR43928, CG7565, CCHa1-R, lncRNA:CR45666, beta-PheRS, pasi1, bcn92, Invadolysin, CG12853, Tlk, CG6574, E(Pc), CG30020, CG11788, Sirup, sp3, CG7029, CG8003, CG9813, CG7379, Papss, CG2201,
prod, p24-1, tio, CG10038, Spec2, wry, CG8539, CG7148, AstC-R1, Srp9, Lrch, Sod3, Polr2E, sea, CG1513, fwd, Stt3A, Oseg2, Nlg2, COX7CL, CG30015, Ca-alpha1T, tRNA:Arg-ACG-1-3, dpr13, Ogdh,
frm, tld, pb, Myd88, mbl, FBgn0265625, FBgn0038421, chb, FBgn0032361, CG14478, RpL10Ab, CG13484, RSG7, lncRNA:CR46258, hrg, Spt-I, Mct1, Pitslre, CCT2, bcd, eIF4E6, Sf3a1, asRNA:CR43875, Hr51, Gad1,
Octbeta2R, CG7582, snoRNA:lola-c, CG31793, FBgn0003888, RtGEF, dpr4, CR44079, CG3168, CG46320, Rrp46, lncRNA:CR45997, Cyp6a20, Exn, Acyp2, CG11523, CG6409, reb, CG8584, CG6126, Mhc, Ugt49B1, CG12081, CG1888, Ir75b,
lncRNA:CR44986, lncRNA:CR44178, Trf4-1, snRNA:U5:63BC, mir-4987, CG8319, fne, CG12237, lncRNA:CR44446, Akt, lncRNA:CR44978, HisT, CG11426, RYBP, tex, Tdrd3, acj6, NfI, CG13002, Fatp3, Pex10, Hr38, CG3337, larp, CG11454,
lncRNA:CR43856, nrm, AdipoR, CG17600, jef, twin, osp, CG33303, myd, IleRS, CG7737, CR45315, CG2701, CG13949, lncRNA:CR44506, slou, asRNA:CR43820, CG6695, CG16723, CG5808, CG7110, Taf6, lncRNA:CR44809, CG30357, CG5767,
snRNA:U1:82Eb, asRNA:CR45481, Atf3, CG42542, MTF-1, fid, Ca-alpha1D, Cyp28a5, CG3902, ringer, rictor, Rbp1, sv, CG5151, ArfGAP3, Ref2, CG32017, CG5910, Mob2, Six4, Svip, CG14505, Tip60, SCaMC, Cln7,
CG9839, CG32152, mth, CG5199, CG4041, t-cup, Ehbp1, CG11382, CG14414, CG15646, CHKov2, CG43740, Mat1, Cam, Hcs, Appl, CG34005, opa, Scp2, CG7694, CG31688, CG31211, asRNA:CR45924, Saf-B, CG5888,
mir-4959, asRNA:CR45525, CG2124, CG15059, Naa35, brp, CG5149, Mip, Clamp, hoe1, CG43693, GILT1, ND-B17, ALiX, Wnt5, asRNA:CR45270, Boot, Pfk, raskol, CG15480, grp, Mms19, CG42855, Membrin, lncRNA:CR43626,
Dyro, HPS4, Ide, Kal1, Tudor-SN, asRNA:CR45162, Vps16A, mfrn, Nemp, CG12963, Np, lncRNA:CR45201, CG13585, CG14053, Uba2, snoRNA:Or-aca5, CG4766, CG43072, RpL18A, for, CG2145, Teh2, Lmpt, wdp, pug,
whd, ena, asRNA:CR44235, loaf, Strip, kay, Dd, Lpin, fbl, lncRNA:CR44471, CG12194, CycB, Cmpk, CG7512, shv, Tig, danr, Gr89a, Tet, CG31445, lncRNA:CR44531, ZAP3, CG31259, Rs1, Ntl,
phyl, p38a, Cdep, CG3511, rin, Capr, dpr3, AOX3, atms, RpS9, snoRNA:Me28S-C3227a, p, NaCP60E, CG11905, Atg18a, lncRNA:CR45223, chinmo, asRNA:CR46104, ssp6, Mp, snRNA:U4:38AB, HSPC300, DIP-beta, His3.3B, CG42784,
asRNA:CR44375, asRNA:CR45466, FBgn0003328, kuk, MagR, FBgn0037636, CG3777, Est-Q, Trl, Qsox2, pAbp, Sirt4, Lrr47, MtnC, asRNA:CR44841, Fancd2, bru2, CG3581, grass, MFS14, Tusp, lncRNA:CR44589, CG10602, Cad96Ca, su(w[a]),
lncRNA:CR43485, CG13114, AMPKalpha, CG18213, Pkn, CG5273, Ufd1, Enoph, tRNA:Trp-CCA-2-6, CG9945, Rab8, CG33453, CG43293, jus, CG6761, Mtp, CG32473, mtg, lncRNA:CR44092, CG14960, SmE, ERp44, lncRNA:CR45355, CG3226, Cln3,
beat-VI, CG7739, Ssl1, Rpt3, BicD, lectin-24A, Ube3a, Tak1, Oat, Nup58, CG42699, FBgn0265191, CG13982, e(r), pippin, Nedd4, SNF4Agamma, CG8034, Agpat2, LRP1, Rpt2, beat-Ic, Edem2, Flo2, lncRNA:CR44444,
grh, snoRNA:Psi28S-2179, His3:CG31613, ltl, CG42788, Pask, mir-11182, Ubc2, CG14971, Sap30, CG46244, CG13921, mirr, ArfGAP1, lncRNA:CR45217, RhoU, lncRNA:CR45541, CG43902, CG4281, CG42857, cdm, CG1671, asRNA:CR45134, CG14207, CG4842,
Tapdelta, CG4168, Phlpp, Indy, Lamtor2, asRNA:CR45108, lncRNA:CR44828, CG43658, SPoCk, CG12129, FBgn0058178, Rab26, lncRNA:let7C, lncRNA:CR45552, E(spl)m8-HLH, Regnase-1, Shrm, lncRNA:CR45502, dyl, asRNA:CR46067, CG33120, ND-SGDH, Ptp10D, mRpS14, peb,
CG9010, Dcr-2, CG15368, asrij, Ggamma30A, CG7990, lncRNA:CR44567, Cyp6a14, lncRNA:CR45522, Btk, Ten-a, Rlb1, Oct-TyrR, CG7255, CG3107, Mapmodulin, lncRNA:CR44233, Psf1, Pkg21D, CG5783, Ent1, CG7326, Spc25, emp, BNIP3,
mRpS16, PGRP-LB, CG42337, Toll-6, CG33143, lncRNA:CR43808, kirre, Vps33B, Gasp, asRNA:CR43889, Ac3, CG1724, Dic3, inaE, Gsc, Graf, Cyp9b1, snoRNA:U14:30Ea, spi, sol, Taf8, CG6421, janA, Brd, CG42392,
egr, side, CG6885, CG33170, Rfx, SLC5A11, lncRNA:sphinx, lncRNA:CR46234, tw, MED7, Gbeta13F, asRNA:CR44390, CG16721, PIG-A, sno, Naus, Prat, CRAT, Rbfox1, Manf, Pde6, CG33090, frtz, Bx, lncRNA:CR44759,
CG32161, otk, 5-HT1B, pasi2, Dp, modSP, CG5776, CG9717, DIP-kappa, JhI-26, CG7460, Strica, bnb, SamDC, lncRNA:CR44895, Rchy1, CG18088, lap, CG9459, Mnt, Ugt37D1, CG31875, Ada3, lncRNA:roX2, NUCB1,
wuho, eEF5, lncRNA:CR43611, Snmp2, Pu, qsm, Bub1, Snx27, CG32795, Top1, CG13204, Osi9, sna, CG45087, CG9896, mRpL13, MED6, salm, Mcm10, VhaM9.7-d, Top2, CCAP-R, CG18265, lncRNA:CR44616, beat-VII,
Men-b, Mef2, lncRNA:CR43950, Os-C, Chc, FBgn0025687, CG4294, Scgalpha, lncRNA:CR45637, FeCH, GEFmeso, CG34133, prg, RhoGAP19D, l(2)k09913, CG11741, hiw, pnut, tok, mthl10, Tep2, betaTub56D, mAChR-A, CG31612, lncRNA:CR44149,
Ranbp21, CG10096, Hsp23, bsf, Blos3, Psi, CG13272, geminin, arr, Rok, Tgi, CG14866, l(3)neo38, wkd, SREBP, tRNA:iMet-CAT-1-5, Ldh, Phyhd1, Dhdds, TwdlT, form3, His1:CG33804, CR33222, Prx6c, cmpy,
CG18281, CG10631, lncRNA:CR45418, Pdp1, rogdi, CG3548, CG42324, CheB38c, Bap60, Sumo, CG10962, Lasp, dar1, snoRNA:Psi28S-1153, asRNA:CR44872, rn, FBgn0259247, lncRNA:CR45187, CG9547, run, lncRNA:CR44784, CG1103, Nepl20, Rad60, Echs1,
CG14411, asRNA:CR44381, CG7557, Ptp61F, lncRNA:CR43753, bab1, Sec10, CG32533, UBL3, sima, Rab2, rtv, Ama, CG32066, NFAT, lncRNA:CR31044, CG32793, Mal-A5, mIF2, CG5445, Rm62, CG4660, CG14752, CG1701, CG30411,
snoRNA:Me18S-G1358a, CR33318, lncRNA:CR45345, Su(var)3-3, snoRNA:Me28S-G3255a, Neurochondrin, RpS3A, tRNA:Ser-TGA-2-1, CG32313, CG12096, CG6928, Mpc1, mir-955, mspo, mir-311, bam, Ing3, CG8292, Duox, lncRNA:CR46243, dx, CG46310, crc, CG11400, lncRNA:CR44888,
AttC, RpS2, stx, Teh4, Ada2b, dlp, CG9356, Mur2B, eIF4G1, CG14448, verm, CG31515, pod1, Cad88C, CG8414, CG8298, Hasp, CG12541, CG9518, RpL36A, ana2, CG1677, snoRNA:Me28S-G2173, Lis-1, Ets98B,
lncRNA:CR45378, Ser, CG2641, Mvb12, snoRNA:Me18S-A1576, CG3829, lncRNA:CR44912, mt:tRNA:Asp-GTC, Psf3, KP78a, His4:CG31611, slo, CtBP, CG5966, Cdc6, Dpit47, CG9752, kn, CG17364, CG7564, mino, CG9628, RpL37-1, ArgRS-m, Rpp20,
ems, flfl, CG14947, CG42709, CG12531, lin-52, Phs, osy, lncRNA:CR44649, CG14687, snoRNA:U49:66Da, lncRNA:CR43642, lncRNA:CR43126, twr, Obp83g, Bet3, CG15696, ara, Def, ChAT, Skp2, wrm1, lncRNA:CR44727, RhoGAP68F, Sec24CD,
CG1774, lncRNA:CR45717, lncRNA:CR45266, sncRNA:204, Alg13, mamo, CG7227, Alp12, lncRNA:CR46123, CG30323, Tango14, SP555, Lim1, Frl, Abl, CG6843, CG13001, nerfin-2, fred, ced-6, Sxl, RpL5, Zfrp8, PH4alphaEFB, Spps,
arg, Lectin-galC1, CG34417, Hs6st, Syx17, Baldspot, mRpL37, E(spl)m3-HLH, CG6424, Coa7, CG14391, RpS21, MtnA, CG2200, lncRNA:CR44679, Rdl, Elp6, CG13445, FAM21, Ugt301D1, CG44422, EMC1, Paip1, tRNA:Thr-CGT-1-3, Rme-8,
mir-4975, RpS6, ds, Naa30A, PCB, CG13996, yellow-e, CG13607, tRNA:Glu-CTC-3-1, Drsl6, CG10903, RabX1, Hsc70-5, tj, CG42671, mys, eIF4E1, Jon99Cii, unc, sca, Pino, TrissinR, FER, CG16959, Fibp,
CG15649, mir-318, Akr1B, tRNA:Thr-AGT-1-7, tRNA:Ser-AGA-2-1, Rho1, CG5435, CG12716, CG2991, His2Av, CG3770, Gagr, asRNA:CR46093, asRNA:CR45135, Mctp, mol, Pdk1, CG44194, ImpE1, luna, Hsc70-4, mRpL33, CG6324, Sulf1, XNP,
lncRNA:CR46198, IM18, CG14635, lncRNA:CR44762, alc, fz2, DIP-epsilon, CG2852, asRNA:CR45257, arm, CG10570, RhoGAP18B, tadr, lncRNA:CR45465, Cyt-c1, side-II, RpL13A, lncRNA:CR44550, CG10527, tou, asRNA:CR45175, lncRNA:CR45347, ATPsynE, Myo31DF, Papst2,
Tsp39D, CG15404, Cyp4p3, Adsl, lncRNA:CR44974, dve, asRNA:CR43957, ImpL2, asRNA:CR45520, lmgB, EMC2A, Kdm3, CG2889, CG13532, FBgn0266441, su(f), Sdb, EMC7, dsx-c73A, Usp2, CG46308, lz, CG7139, CG9330, mira,
Nopp140, Trx2, ytr, CG12016, Lar, CG5886, QC, CG5004, l(3)mbn, CG33981, Cngl, CG5984, CG14646, Slc45-1, lncRNA:CR45911, lncRNA:CR43651, Polr1D, mir-2280, CR18228, CG15615, ITP, CAH7, puf, CG44006, CG7987,
CG11857, tsr, lncRNA:CR45473, CG7691, gas, tal-1A, sing, CG7071, kst, CG31776, dl, Pex19, IntS14, Klp10A, mt:ND5, snoRNA:Psi28S-2626, lncRNA:CR43387, CG17321, lncRNA:CR43253, Vps28, stv, lncRNA:CR44587, CG32428, woc, CrebA,
CG1074, CG30460, mus301, Irp-1B, Hsp26, CG18641, H2.0, Gs1, FBgn0266526, BubR1, Pvf3, wor, Nop17l, CG5346, dikar, eff, CG31626, par-6, MED15, Rtnl1, Nagk, CG9920, Efr, Rap1, CG14982,
RpS4, CG17267, scaRNA:MeU5-G38, Rnp4F, Eb1, asRNA:CR45612, CG32485, snoRNA:Me18S-C1968, Cyp6a17, Rassf, CG45207, Cisd2, FBgn0052226, Clic, CG32365, asRNA:CR45621, FBgn0267727, CG6420, Xe7, mir-124, CG3191, Prx2, lncRNA:CR45906, RpL26, CG11699,
Galk, lncRNA:CR44522, boly, Art2, osi, CG30120, CG7011, ClC-a, asRNA:CR44976, sws, cert, CG15362, wwk, CG15814, kug, Kdm5, lncRNA:CR44511, CG14630, CG17746, onecut, CG15465, hkb, asRNA:CR45951, ru, Kdm2,
CG1598, sbm, nAChRbeta1, aus, tnc, CG34208, PPO2, NHP2, CG33229, Chchd3, Mnr, firl, CG15387, CG11362, Tango10, scaRNA:PsiU6-40, CG33181, CG14989, CG14132, CG30105, Sec61gamma, Fkbp14, CG16799, CG4927, Roc2,
klu, CG33635, Rsph9, sordd1, Mob4, Trc8, asRNA:CR45366, CG13699, CG10702, emb, CG7841, CG43980, Rim, Osi2, lncRNA:CR45919, nAChRalpha4, Acp32CD, Mmp1, CG43732, Vajk2, Rpn9, Ran, CG34338, snoRNA:U3:9B, CG5177,
Dop2R, Patr-1, asRNA:CR45623, pHCl-1, Glyp, z, lncRNA:CR44603, sty, BCAS2, lic, dpr15, nxf4, lncRNA:CR45401, Raf, Cdk12, oc, CG31016, Gbeta76C, Tsp2A, Pect, CG6231, CG17266, lola, Esp, mey,
CG31778, shf, Corin, CG33658, Tob, sano, lncRNA:CR45703, CG8079, enc, CG5726, Vha100-2, Leash, Nmdmc, hb, ND-B18, Cad96Cb, sas, Art7, Ect3, RhoGAPp190, CG4820, Eip63E, gcm, Sfp77F, spz5,
CG8814, OstDelta, Ude, CG5080, Sfmbt, FBgn0265180, CG1907, Desat1, bou, CG42523, beat-Ib, vib, CG13046, CG32452, Spn88Ea, CG4892, BtbVII, Su(z)2, SrpRalpha, IP3K2, CG42741, Prosbeta7, CG45428, snoRNA:Psi28S-2949, Jabba,
CG14352, Ptip, CG33647, CG14762, lncRNA:CR45650, CG7370, Sptr, Sox102F, Gycalpha99B, CG3356, mesh, snoRNA:Psi18S-920, dpr14, CG3257, CG17271, CG8519, wol, Fkbp39, CG17111, Dad, Pde11, Uhg8, MFS10, FBgn0266452, CG13676,
CG12402, shakB, slow, CG4627, e, aos, CG14408, asRNA:CR45818, Rad51D, Pomp, spen, GstZ1, CG44257, CG16717, CycB3, CG8281, CG13117, geko, cuff, CG5290, lncRNA:CR44805, tRNA:Phe-GAA-1-3, Orc4, Fic, Gdh,
CG3104, shtd, Taf4, CG14230, bnl, lncRNA:CR43882, Xrcc2, lncRNA:CR45321, pnt, mRpL3, CG8939, Spn42De, mRpL34, CG9691, Pbp95, MFS9, Syx13, dpr11, Gbs-70E, lncRNA:dntRL, Srrm234, CG5704, snoRNA:Me18S-G1620, rho-6, Nup358,
Cyp4p2, CG4328, CG1090, CG9663, SP2353, Rrp5, Vps45, CG12708, CG9016, CG42272, drl, Nadk1b, Faf2, asRNA:CR43809, MED8, Rab7, Sema1b, exp, PAN2, vex, obe, Prx6b, CG6685, RpLP2, asRNA:CR46145,
grnd, Uhg4, l(2)gd1, Octalpha2R, CG10357, CG17327, lncRNA:CR44833, lncRNA:CR45899, CG5805, kairos, Tsp86D, lncRNA:CR43314, lncRNA:CR44556, LpR1, CG11779, CG9801, lncRNA:CR42794, ana, Bka, rg, knrl, tRNA:Trp-CCA-2-2, CG14837, lmgA, Syx7,
lncRNA:CR45609, Vps4, KCNQ, Ric, CG11200, bora, Cyp317a1, CG30089, lncRNA:CR44596, CG9003, CheA29a, CG9674, Orp8, lncRNA:CR44749, CG5001, Su(z)12, FBgn0285962, CG16700, lncRNA:CR45582, Tis11, CG8833, Fatp2, Osi1, zormin, ACC,
Nf-YB, lncRNA:CR43363, dmGlut, PIG-K, Snap24, CG1927, CG12744, asRNA:CR44958, CG42673, CG15019, asRNA:CR43243, GstE11, CadN2, CG7386, Tengl2, mim, Ptp99A, CG5989, CG33947, mus81, FMRFaR, Dhc62B, Oatp58Dc, Fim, X11L,
Creld, CG13609, CG9759, CG7142, dy, E23, ras, CG1640, FBgn0265189, CG16972, GluProRS, nAChRalpha2, Hira, CG15098, mRpL47, CG43246, CG34033, Spn, Inx7, lncRNA:CR44773, Vm26Ab, GLaz, in, lncRNA:CR44945, smid,
tal-AA, subdued, vig2, CG7120, lncRNA:CR42657, Best1, Aprt, tRNA:Tyr-GTA-1-7, gsb-n, slim, CG7997, Orai, Myb, CR43975, lncRNA:CR45610, CG1275, dpr1, tRNA:Gly-TCC-2-1, CG14721, asRNA:CR45132, GlcAT-S, lncRNA:CR45312, eIF3c, lncRNA:CR32111, CG44325
